Organism: Danio rerio
Source: Gene Ontology annotations
Aspect: molecular function
Evidence codes: IBA biological aspect of ancestor

Genes annotated directly (1):
- lct: enables, IBA

GO term: lactase activity
Catalysis of the reaction: lactose + H2O = D-glucose + D-galactose.
Identifier: GO:0000016
Synonyms: lactose galactohydrolase activity
Parent terms: is a hydrolase activity, hydrolyzing O-glycosyl compounds
